Phenotype: malocclusion
Species: Mus musculus
Database: Mouse Genome Informatics, Mammalian Phenotype annotations of single-gene genotypes
Description: perturbations in the normal patterned arrangement of the teeth or alignment of the jaw, resulting in the incorrect position of biting or chewing surfaces of the upper and lower teeth
Identifier: MP:0000120
Synonyms: bad bite; dental malocclusion; malalignment of upper and lower dental arches; malocclusion of teeth; misalignment of upper and lower dental arches
Parent terms: is a misaligned teeth

Genes whose perturbation gives this phenotype (57):
- 4930453N24Rik (RIKEN cDNA 4930453N24 gene): 4930453N24Rik<din>/4930453N24Rik<din> PMID:8830097
- Antxr1 (anthrax toxin receptor 1): Antxr1<tm1.2Bstc>/Antxr1<tm1.2Bstc> PMID:19622764
- Atr (ataxia telangiectasia and Rad3 related): Atr<tm1Ofc>/Atr<tm1Ofc> PMID:19620979
- Baz1b (bromodomain adjacent to zinc finger domain, 1B): Baz1b<MommeD10>/Baz1b<MommeD10> PMID:19099580
- Br (brachyrrhine): Br/Br<+> PMID:8379293
- can (cartilage anomaly): can/can PMID:5548212
- Cbx2 (chromobox 2): Cbx2<tm1Ykf>/Cbx2<tm1Ykf> PMID:9641679
- Cdo1 (cysteine dioxygenase 1, cytosolic): Cdo1<tm1.1Mhst>/Cdo1<tm1.1Mhst> PMID:21693692
- Chaserr (CHD2 adjacent suppressive regulatory RNA): Chaserr<em1Wei>/Chaserr<+> PMID:31704914; Chaserr<em2Wei>/Chaserr<+> PMID:31704914
- Csgalnact1 (chondroitin sulfate N-acetylgalactosaminyltransferase 1): Csgalnact1<tm1.1Migar>/Csgalnact1<tm1.1Migar> PMID:30459452
- Ctsk (cathepsin K): Ctsk<tm1Ypl>/Ctsk<tm1Ypl> PMID:17210673
- Diaph1 (diaphanous related formin 1): Diaph1<tm1Asal>/Diaph1<tm1Asal> PMID:17699759
- Dmrt3 (doublesex and mab-3 related transcription factor 3): Dmrt3<tm1Hgc>/Dmrt3<tm1Hgc> PMID:17803355
- Dnm3os (dynamin 3, opposite strand): Dnm3os<tm1Tkk>/Dnm3os<tm1Tkk> PMID:18985749
- Dym (dymeclin): Dym<Gt(GTR1.3)1Rul>/Dym<Gt(GTR1.3)1Rul> PMID:18852472
- E330023G01Rik (RIKEN cDNA E330023G01 gene): E330023G01Rik<Tn(pb-Act-RFP)1.1Zhu>/E330023G01Rik<Tn(pb-Act-RFP)1.1Zhu> PMID:24565867
- Ednra (endothelin receptor type A): Ednra<m1Mhda>/Ednra<+> PMID:27671791; Ednra<m1Mhda>/Ednra<m1Mhda> PMID:27671791
- Ehd1 (EH-domain containing 1): Ehd1<tm1.2Haba>/Ehd1<tm1.2Haba> PMID:20359371
- Ehmt1 (euchromatic histone methyltransferase 1): Ehmt1<tm1Bzhu>/Ehmt1<tm1Bzhu> PMID:25637356
- Fanci (Fanconi anemia, complementation group I): Fanci<tm1.1Itl>/Fanci<tm1.1Itl> PMID:31219578
- Far (first arch): Far/Far PMID:7440954
- Fgfr2 (fibroblast growth factor receptor 2): Fgfr2<tm4Lni>/Fgfr2<+> PMID:15316116; Fgfr2<m1Sgg>/Fgfr2<+> PMID:20503384; Fgfr2<tm3.1Cxd>/Fgfr2<+> PMID:18242159
- Fgfr3 (fibroblast growth factor receptor 3): Fgfr3<tm2Wei>/Fgfr3<+> PMID:10200283; Fgfr3<tm1.1Iwa>/Fgfr3<+> PMID:11406607; Fgfr3<tm1.1Aomw>/Fgfr3<+> PMID:19086028; 1 more
- Foxa2 (forkhead box A2): Foxa2<tm1Jrt>/Foxa2<+> PMID:8069909; Foxa2<tm1Dnl>/Foxa2<+> PMID:8069910
- Foxn3 (forkhead box N3): Foxn3<Gt(XE749)Byg>/Foxn3<Gt(XE749)Byg> PMID:20691664
- Gtf2ird1 (general transcription factor II I repeat domain-containing 1): Gtf2ird1<Tg(Alb1-Myc)166.8Sst>/Gtf2ird1<Tg(Alb1-Myc)166.8Sst> PMID:16293761
- Hbs1l (Hbs1-like (S. cerevisiae)): Hbs1l<tm1a(KOMP)Wtsi>/Hbs1l<tm1a(KOMP)Wtsi> PMID:30707697
- Hfm (hemifacial microsomia-associated locus): Hfm/Hfm<+> PMID:2031565
- Ibsp (integrin binding sialoprotein): Ibsp<tm1Jeau>/Ibsp<tm1Jeau> PMID:23183644
- Lmna (lamin A): Lmna<Dhe>/Lmna<+> PMID:20376364
- Ltbp3 (latent transforming growth factor beta binding protein 3): Ltbp3<tm1Bdvc>/Ltbp3<tm1Bdvc> PMID:11790802
- Lztfl1 (leucine zipper transcription factor-like 1): Lztfl1<tm1Zpl>/Lztfl1<tm1Zpl> PMID:30423168; Lztfl1<tm1.1Zpl>/Lztfl1<tm1.1Zpl> PMID:30423168; Lztfl1<tm1.3Zpl>/Lztfl1<tm1.3Zpl> PMID:30423168
- Mast4 (microtubule associated serine/threonine kinase family member 4): Mast4<m1Anu>/Mast4<m1Anu>; Mast4<em1Sjkm>/Mast4<em1Sjkm> PMID:38945953
- Mecom (MDS1 and EVI1 complex locus): Mecom<tm1Aspe>/Mecom<tm1Aspe> PMID:21666053
- Mecp2 (methyl CpG binding protein 2): Mecp2<tm1Pplt>/0 PMID:16467389; Mecp2<tm1Pplt>/Y PMID:16467389; Mecp2<tm1.1Bird>/Y PMID:23892605
- Mmp14 (matrix metallopeptidase 14 (membrane-inserted)): Mmp14<tm1Ktry>/Mmp14<tm1Ktry> PMID:10737763
- Msx2 (msh homeobox 2): Msx2<tm1Rilm>/Msx2<tm1Rilm> PMID:10742104
- Nphp3 (nephronophthisis 3 (adolescent)): Nphp3<pcy>/Nphp3<pcy> PMID:1883968
- Npr2 (natriuretic peptide receptor 2): Npr2<cn>/Npr2<cn> PMID:5713631; Npr2<tm1Gar>/Npr2<tm1Gar> PMID:15572448; Npr2<pwe>/Npr2<pwe> PMID:23065701
- Nsd2 (nuclear receptor binding SET domain protein 2): Nsd2<tm1Ykan>/Nsd2<+> PMID:19483677
- Papss2 (3'-phosphoadenosine 5'-phosphosulfate synthase 2): Papss2<bm>/Papss2<bm> PMID:5713631
- Peak1 (pseudopodium-enriched atypical kinase 1): Peak1<tm1.2Itl>/Peak1<tm1.2Itl> PMID:29872538
- Pitx2 (paired-like homeodomain transcription factor 2): Pitx2<tm1Sac>/Pitx2<+> PMID:10498698; Pitx2<tm2Sac>/Pitx2<+> PMID:10498698
- Rai1 (retinoic acid induced 1): Rai1<tm1Jrl>/Rai1<tm1Jrl> PMID:15746153
- Rdns: Rdns/Rdns<+> PMID:26234751
- sims: sims/sims
- Sirt6 (sirtuin 6): Sirt6<tm2.1Cxd>/Sirt6<tm2.1Cxd> PMID:20847051; Sirt6<tm2.2Cxd>/Sirt6<tm2.2Cxd> PMID:20847051
- Slc39a13 (solute carrier family 39 (metal ion transporter), member 13): Slc39a13<tm1Thir>/Slc39a13<tm1Thir> PMID:18985159
- Slc6a5 (solute carrier family 6 (neurotransmitter transporter, glycine), member 5): Slc6a5<trsl>/Slc6a5<trsl>
- snol: snol/snol
- Spry2 (sprouty RTK signaling antagonist 2): Spry2<tm1.1Mrt>/Spry2<tm1.1Mrt> PMID:34423857
- Spry4 (sprouty RTK signaling antagonist 4): Spry4<tm1Ayos>/Spry4<tm1Ayos> PMID:17156747
- Strada (STE20-related kinase adaptor alpha): Strada<em1Pbcr>/Strada<em1Pbcr> PMID:32457579
- Tgfb1 (transforming growth factor, beta 1): Tgfb1<tm1(Tgfb3)Kul>/Tgfb1<tm1(Tgfb3)Kul> PMID:24056369
- Thpr: Thpr/Thpr<+>
- Tom1l2 (target of myb1-like 2 (chicken)): Tom1l2<Gt(XG909)Byg>/Tom1l2<Gt(XG909)Byg> PMID:18343975
- Zic3 (zinc finger protein of the cerebellum 3): Zic3<tm1Jwb>/Zic3<tm1Jwb> PMID:17127413; Zic3<tm1Jwb>/Y PMID:17127413
